# Abnormal spatial orientation of the cardiac segments

Organism: Homo sapiens
Source: Human Phenotype Ontology gene annotations

Abnormality of the spatial relationship of the cardiac segments to other components of the heart.

Genes in whose patients this phenotype was looked for and not seen (1):
- WFDC2 (WAP four-disulfide core domain 2): bronchiectasis and nasal polyposis (OMIM:620984, 0/11)

Further genes annotated to more specific terms (135):
DRC4, TAF11, PQBP1, TMEM237, RSPH1, IFT56, BRWD1, KIAA0753, DRC2, NEK10, DNAH9, ODAD2, NME5, DYNC2LI1, IRF6, CFAP298, WT1, GAS2L2, CCNO, STK36, TMEM231, PIEZO2, LZTFL1, MNS1, CFC1,
DNAAF4, TMEM67, GDF1, CFAP74, ARMC9, MKS1, SPAG1, RSPH3, PIBF1, NPHP3, CIROZ, DNAJB13, CSPP1, NEK8, INVS, DNAH7, RSPH4A, LRRC56, PDE6D, NECTIN1, TTC12, TP63, B9D1, ZMYND10, SLC19A2,
EVC, MCIDAS, DNAL1, DNAH5, SUFU, KATNIP, ARL2BP, CFAP300, TCTN1, CFAP52, UBR1, MEGF8, HYLS1, ODAD1, DNAAF1, CC2D2A, GLI1, FOXJ1, TBC1D32, ZIC3, DAND5, KIAA0586, PRKACB, ARL3, B9D2,
CFAP221, NODAL, OTX2, ODAD4, PKD1L1, DNAI2, CEP41, RPGR, ARL13B, CEP104, RSPH9, OFD1, DNAI1, DNAAF6, HES7, DNAAF5, PRRX1, TOGARAM1, ZNF423, TMEM107, SLC38A3, RPGRIP1L, CIROP, TMEM216, TCTN3,
DAW1, DNAH1, DNAH11, EVC2, CFAP53, RPGRIP1, HYDIN, AHI1, MMP21, NME8, DRC1, ANKS6, DNAAF11, CEP120, PRKACA, MSX1, TTC8, DNAAF3, IFT74, CFAP45, CPLANE1, TCTN2, CLXN, CCDC39, CEP290,
DNAAF19, DNAAF2, CBY1, TXNDC15, SPEF2, ODAD3, TMEM218, GON4L, INPP5E, CCDC40

Identifier: HP:0011534
Parent terms: is a Abnormal heart morphology
Child terms with annotated genes: Situs inversus totalis (131); Abnormal atrial arrangement (60); Levotransposition of the great arteries (4)
